GO term: phosphatase inhibitor activity
Species: Gallus gallus
Database: Gene Ontology annotations
Description: Binds to and stops, prevents or reduces the activity of a phosphatase.
Identifier: GO:0019212
Parent terms: is a enzyme inhibitor activity; is a phosphatase regulator activity
Child terms with annotated genes: pseudophosphatase activity (2); protein phosphatase inhibitor activity (27)
Aspect: molecular function
Evidence codes: IBA biological aspect of ancestor; IEA electronic annotation; ISS sequence or structural similarity

Genes annotated directly (7):
- ANP32E (acidic nuclear phosphoprotein 32 family member E): enables, IBA; IEA; ISS
- ARPP19 (cAMP regulated phosphoprotein 19): enables, ISS
- CTNND1 (catenin delta 1): enables, IEA
- ENSA (endosulfine alpha): enables, ISS
- PPP1R14C (protein phosphatase 1 regulatory inhibitor subunit 14C): enables, IEA
- TESC (tescalcin): enables, ISS; IBA
- URI1 (URI1 prefoldin like chaperone): enables, IBA

Further genes annotated to more specific terms (26):
CIP2A, PPP1R8, PPP1R1B, PPP1R2, PABIR1, PPP1R14D, LGALS3, PPP1R1C, PABIR2, PPP1R17, PPP1R1A, MYOZ1, PHACTR1, YWHAB, RCAN1, PPP4R4, PPME1, TIPRL, LMTK2, HSP90B1, STYX, A0A8V1AJI2, A0A8V1A9Q8, PHACTR2, CRY2,
PHACTR3
